increased susceptibility to induced arthritis
Rattus norvegicus, Rat Genome Database, Mammalian Phenotype annotations

more likely to be stricken with changes in the synovial membranes and thickening of articular structures, widespread degeneration of the collagen fibers in connective tissues, and by atrophy and rarefaction of bony structures that are induced by inflammatory responses caused by chemical or mechanical agents

Identifier: MP:0003724
Synonyms: decreased resistance to induced arthritis
Parent terms: is a autoimmune arthritis; is a increased susceptibility to autoimmune disorder

Genes whose perturbation gives this phenotype (1):
- Ncf1 (neutrophil cytosolic factor 1): PMID:12461526
